UQCC3 (Homo sapiens): relations recorded in curated interaction databases

UQCC3 interacts with AIFM1 (BioGRID) [PMID 34079125]; APOO (BioGRID) [PMID 32877691]; BORCS6 (BioGRID) [PMID 33961781]; BPNT2 (BioGRID) [PMID 22939629]; CDV3 (BioGRID) [PMID 22939629]; CLEC16A (BioGRID) [PMID 36538041]; CUL3 (BioGRID) [PMID 35563538]; ESR2 (BioGRID) [PMID 29509190]; FFAR1 (BioGRID) [PMID 33961781]; FLOT2 (BioGRID) [PMID 22939629]; FZR1 (BioGRID) [PMID 33306668]; MMP26 (IntAct/BioGRID) [PMID 28514442]; NCEH1 (BioGRID) [PMID 33961781]; NDUFB10 (BioGRID) [PMID 22939629]; PHGDH (BioGRID) [PMID 22939629]; PHLDA3 (IntAct) [PMID 17353931]; RAMP3 (BioGRID) [PMID 33961781]; RHOF (BioGRID) [PMID 31871319]; RHOJ (BioGRID) [PMID 31871319]; SFXN1 (BioGRID) [PMID 34079125]; SLC16A11 (IntAct) [PMID 28666119].